Cnga3
Mus musculus, miEAA, miRTarBase mature

microRNAs (3):
mmu-miR-1950 mmu-miR-3074-5p mmu-miR-337-3p
